Organism: Mus musculus
Source: CellMarker 2.0
Tissue: Umbilical cord blood
Condition: normal

Marker genes (2):
- Eng (endoglin): reported as CD105; experiment (PMID 16635794)
- Nt5e (5' nucleotidase, ecto): reported as CD73; experiment (PMID 16635794)

Cell type: Stromal cell, Umbilical cord blood
Cell Ontology: CL:0000499
Papers: Direct comparison of umbilical cord blood versus bone marrow-derived endothelial precursor cells in mediating neovascularization in response to vascular ischemia. Biology of blood and marrow transplantation : journal of the American Society for Blood and Marrow Transplantation 2006 (PMID 16635794)
